# splayed clitoris

Organism: Mus musculus
Source: Mouse Genome Informatics, Mammalian Phenotype annotations of single-gene genotypes

flattened or spread out clitoris

Genes whose perturbation gives this phenotype (1):
- Efnb2 (ephrin B2): Efnb2<tm1Henk>/Efnb2<tm1Henk> PMID:15223334; Efnb2<tm1Henk>/Efnb2<+> PMID:15223334

Identifier: MP:0003128
Parent terms: is a abnormal clitoris morphology
